Disease: heart conduction disease
Species: Xenopus laevis
Database: Alliance of Genome Resources disease annotations
Description: A cardiovascular system disease that involves the heart's electrical conduction system.
Identifier: DOID:10273
Synonyms: conduction system disorder; heart rhythm disease
Parent terms: is a heart disease
Child terms with annotated genes: Brugada syndrome (17); short QT syndrome (7); atrioventricular block (4); sinoatrial node disease (10); atrial fibrillation (101); catecholaminergic polymorphic ventricular tachycardia (4); atrial standstill 1 (2); atrial standstill 2 (2); progressive familial heart block (4); Wolff-Parkinson-White syndrome (4)
Evidence codes: IEA electronic annotation

Associated genes (1):
- kcnma1.L (potassium calcium-activated channel subfamily M alpha 1 L homeolog): implicated via orthology, IEA based on KCNMA1 (Hsa)

Further genes annotated to more specific terms (129):
- tcf21.L (transcription factor 21 L homeolog)
- il6.L (interleukin 6 L homeolog)
- kcnj2.L (potassium inwardly rectifying channel subfamily J member 2 L homeolog)
- kcne3.S (potassium channel, voltage gated subfamily E regulatory beta subunit 3 S homeolog)
- prkag2.S (protein kinase, AMP-activated, gamma 2 non-catalytic subunit S homeolog)
- kcnd3.L (potassium channel, voltage gated Shal related subfamily D, member 3 L homeolog)
- apln.S (apelin S homeolog)
- crp.L (C-reactive protein, pentraxin-related L homeolog)
- apln.L (apelin L homeolog)
- alb.L (albumin L homeolog)
- mmp2.S (matrix metallopeptidase 2 S homeolog)
- kcnh2.S (potassium channel, voltage gated eag related subfamily H, member 2 S homeolog)
- slit2.L (slit guidance ligand 2 L homeolog)
- kcna5.S (potassium channel, voltage gated shaker related subfamily A, member 5 S homeolog)
- scn1b.S (sodium channel, voltage gated, type I beta subunit S homeolog)
- cd40.L (CD40 molecule, TNF receptor superfamily member 5 L homeolog)
- scn5a.L (sodium channel, voltage gated, type V alpha subunit L homeolog)
- mmp9.2.L (matrix metallopeptidase 9 gene 2 L homeolog)
- myl4.S (myosin light chain 4 S homeolog)
- lmna.L (lamin A/C L homeolog)
- calm1.S (calmodulin 1 (phosphorylase kinase, delta) homeolog S)
- flt1.L (fms-related tyrosine kinase 1 L homeolog)
- mmp1.L (matrix metallopeptidase 1 L homeolog)
- slc4a3.L (solute carrier family 4 (anion exchanger), member 3 L homeolog)
- ank2.S (ankyrin 2, neuronal S homeolog)
- ren.S (renin S homeolog)
- gja5.S (gap junction protein alpha 5 S homeolog)
- serpine1.S (serpin peptidase inhibitor, clade E (nexin, plasminogen activator inhibitor type 1), member 1 S homeolog)
- prkag2.L (protein kinase, AMP-activated, gamma 2 non-catalytic subunit L homeolog)
- kcna5.L (potassium channel, voltage gated shaker related subfamily A, member 5 L homeolog)
- cand2.L (cullin-associated and neddylation-dissociated 2 (putative) L homeolog)
- slit2.S (slit guidance ligand 2 S homeolog)
- hgf.L (hepatocyte growth factor L homeolog)
- isl1.L (ISL LIM homeobox 1 L homeolog)
- kcnq1.L (potassium channel, voltage gated KQT-like subfamily Q, member 1 L homeolog)
- crp.2.L (C-reactive protein, pentraxin-related, gene 2 L homeolog)
- tcf21.S (transcription factor 21 S homeolog)
- ace.L (angiotensin I converting enzyme L homeolog)
- scn3b.S (sodium channel, voltage gated, type III beta subunit S homeolog)
- cacnb2.S (calcium channel, voltage-dependent, beta 2 subunit S homeolog)
- myh6.S (myosin, heavy chain 6, cardiac muscle, alpha S homeolog)
- robo1.L (roundabout guidance receptor 1 L homeolog)
- sod1.S (superoxide dismutase 1 S homeolog)
- mmp9.2.S (matrix metallopeptidase 9 gene 2 S homeolog)
- zfhx3.S (zinc finger homeobox 3 S homeolog)
- tlr2.S (toll like receptor 2 S homeolog)
- agtr1.L (angiotensin II receptor type 1 L homeolog)
- scn2b.L (sodium voltage-gated channel beta subunit 2 L homeolog)
- hif1a.S (hypoxia inducible factor 1 subunit alpha S homeolog)
- gpx3.S (glutathione peroxidase 3 S homeolog)
- tnf.L (tumor necrosis factor L homeolog)
- sod1.L (superoxide dismutase 1 L homeolog)
- trpm4.S (transient receptor potential cation channel, subfamily M, member 4 S homeolog)
- cd40.S (CD40 molecule, TNF receptor superfamily member 5 S homeolog)
- agt.S (angiotensinogen S homeolog)
- calm1.L (calmodulin 1 (phosphorylase kinase, delta) homeolog L)
- nppa.L (natriuretic peptide A L homeolog)
- gpx3.L (glutathione peroxidase 3 L homeolog)
- mmp1.S (matrix metallopeptidase 1 S homeolog)
- kcne1.L (potassium channel, voltage gated subfamily E regulatory beta subunit 1 L homeolog)
- cdkn1a.L (cyclin-dependent kinase inhibitor 1A L homeolog)
- vwf.L (von Willebrand factor L homeolog)
- mmp9.S (matrix metallopeptidase 9 gene 1 S homeolog)
- nkx2-5.L (NK2 homeobox 5 L homeolog)
- agxt2.S (alanine--glyoxylate aminotransferase 2 S homeolog)
- isl1.S (ISL LIM homeobox 1 S homeolog)
- ptgir.L (prostaglandin I2 receptor L homeolog)
- zfhx3.L (zinc finger homeobox 3 L homeolog)
- cd36.L (CD36 molecule (CD36 blood group) L homeolog)
- kcnd3.S (potassium channel, voltage gated Shal related subfamily D, member 3 S homeolog)
- scn3b.L (sodium channel, voltage gated, type III beta subunit L homeolog)
- gata5.L (GATA binding protein 5 L homeolog)
- kcnq1.S (potassium channel, voltage gated KQT-like subfamily Q, member 1 S homeolog)
- tgfb1.S (transforming growth factor beta 1 S homeolog)
- gja5.L (gap junction protein alpha 5 L homeolog)
- crp.4.L (C-reactive protein, pentraxin-related, gene 4 L homeolog)
- gsn.L (gelsolin L homeolog)
- nkx2-6.S (NK2 homeobox 6 S homeolog)
- flt1.S (fms-related tyrosine kinase 1 S homeolog)
- gpd1l.L (glycerol-3-phosphate dehydrogenase 1 like L homeolog)
- hcn4.S (hyperpolarization activated cyclic nucleotide gated potassium channel 4 S homeolog)
- gja1.L (gap junction protein alpha 1 L homeolog)
- kcnh2.L (potassium channel, voltage gated eag related subfamily H, member 2 L homeolog)
- cdkn1a.S (cyclin-dependent kinase inhibitor 1A S homeolog)
- cacna1c.S (calcium channel, voltage-dependent, L type, alpha 1C subunit S homeolog)
- myl4.L (myosin light chain 4 L homeolog)
- ptgir.S (prostaglandin I2 receptor S homeolog)
- agt.L (angiotensinogen L homeolog)
- agtr1.S (angiotensin II receptor type 1 S homeolog)
- edn1.L (endothelin 1 L homeolog)
- kcnj5.L (potassium inwardly rectifying channel subfamily J member 5 L homeolog)
- ank2.L (ankyrin 2, neuronal L homeolog)
- alb.S (albumin S homeolog)
- kcne2.L (potassium channel, voltage gated subfamily E regulatory beta subunit 2 L homeolog)
- gsn.S (gelsolin S homeolog)
- scn5a.S (sodium channel, voltage gated, type V alpha subunit S homeolog)
- scn1b.L (sodium channel, voltage gated, type I beta subunit L homeolog)
- cacna1c.L (calcium channel, voltage-dependent, L type, alpha 1C subunit L homeolog)
- cacnb2.L (calcium channel, voltage-dependent, beta 2 subunit L homeolog)
- trpm4.L (transient receptor potential cation channel, subfamily M, member 4 L homeolog)
- agxt2.L (alanine--glyoxylate aminotransferase 2 L homeolog)
- nkx2-6.L (NK2 homeobox 6 L homeolog)
- mmp3.L (matrix metallopeptidase 3 L homeolog)
- kcnj2.S (potassium inwardly rectifying channel subfamily J member 2 S homeolog)
- vegfa.L (vascular endothelial growth factor A L homeolog)
- nppa.S (natriuretic peptide A S homeolog)
- crp.2.S (C-reactive protein, pentraxin-related, gene 2 S homeolog)
- il6.S (interleukin 6 S homeolog)
- hgf.S (hepatocyte growth factor S homeolog)
- nup155.L (nucleoporin 155kDa L homeolog)
- gja1.S (gap junction protein alpha 1 S homeolog)
- tgfb1.L (transforming growth factor beta 1 L homeolog)
- trdn.L (triadin L homeolog)
- myh6.L (myosin, heavy chain 6, cardiac muscle, alpha L homeolog)
- gata5.S (GATA binding protein 5 S homeolog)
- casq2.S (calsequestrin 2 S homeolog)
- hcn4.L (hyperpolarization activated cyclic nucleotide gated potassium channel 4 L homeolog)
- nkx2-5.S (NK2 homeobox 5 S homeolog)
- serpine1.L (serpin peptidase inhibitor, clade E (nexin, plasminogen activator inhibitor type 1), member 1 L homeolog)
- vegfa.S (vascular endothelial growth factor A S homeolog)
- cd36.S (CD36 molecule (CD36 blood group) S homeolog)
- hif1a.L (hypoxia inducible factor 1 subunit alpha L homeolog)
- robo1.S (roundabout guidance receptor 1 S homeolog)
- kcne3.L (potassium channel, voltage gated subfamily E regulatory beta subunit 3 L homeolog)
- tlr2.L (toll like receptor 2 L homeolog)
- lmna.S (lamin A/C S homeolog)
- tnf.S (tumor necrosis factor S homeolog)
- edn1.S (endothelin 1 S homeolog)
- kcnj5.S (potassium inwardly rectifying channel subfamily J member 5 S homeolog)
